Organism: Homo sapiens
Source: miEAA, GO Annotations indirect mature

microRNAs (385):
hsa-let-7a-5p, hsa-let-7b-5p, hsa-let-7c-5p, hsa-let-7d-5p, hsa-let-7e-5p, hsa-let-7f-5p, hsa-let-7g-5p, hsa-let-7i-5p, hsa-miR-100-3p, hsa-miR-101-3p, hsa-miR-103a-3p, hsa-miR-106a-5p, hsa-miR-106b-5p, hsa-miR-107, hsa-miR-10a-5p, hsa-miR-10b-5p, hsa-miR-1207-5p, hsa-miR-1228-5p, hsa-miR-125a-5p, hsa-miR-125b-5p, hsa-miR-1266-5p, hsa-miR-1267, hsa-miR-1271-3p, hsa-miR-1273h-3p, hsa-miR-1273h-5p,
hsa-miR-1276, hsa-miR-1277-5p, hsa-miR-129-5p, hsa-miR-1291, hsa-miR-1297, hsa-miR-130a-3p, hsa-miR-130b-3p, hsa-miR-130b-5p, hsa-miR-141-3p, hsa-miR-142-3p, hsa-miR-145-5p, hsa-miR-1468-3p, hsa-miR-146a-5p, hsa-miR-149-3p, hsa-miR-149-5p, hsa-miR-150-5p, hsa-miR-152-5p, hsa-miR-153-5p, hsa-miR-155-5p, hsa-miR-15b-5p, hsa-miR-17-5p, hsa-miR-181a-5p, hsa-miR-182-3p, hsa-miR-1825, hsa-miR-1827,
hsa-miR-183-5p, hsa-miR-185-3p, hsa-miR-186-3p, hsa-miR-186-5p, hsa-miR-188-5p, hsa-miR-18a-3p, hsa-miR-192-3p, hsa-miR-192-5p, hsa-miR-194-3p, hsa-miR-196a-5p, hsa-miR-196b-5p, hsa-miR-197-3p, hsa-miR-19a-3p, hsa-miR-19b-3p, hsa-miR-200a-3p, hsa-miR-200c-3p, hsa-miR-202-3p, hsa-miR-2052, hsa-miR-208a-5p, hsa-miR-208b-5p, hsa-miR-20a-5p, hsa-miR-20b-3p, hsa-miR-20b-5p, hsa-miR-2113, hsa-miR-2115-5p,
hsa-miR-2116-3p, hsa-miR-214-5p, hsa-miR-215-5p, hsa-miR-216a-5p, hsa-miR-216b-5p, hsa-miR-218-1-3p, hsa-miR-218-2-3p, hsa-miR-218-5p, hsa-miR-22-5p, hsa-miR-221-3p, hsa-miR-224-3p, hsa-miR-24-3p, hsa-miR-26a-5p, hsa-miR-26b-3p, hsa-miR-26b-5p, hsa-miR-29b-1-5p, hsa-miR-301a-3p, hsa-miR-301b-3p, hsa-miR-302b-5p, hsa-miR-302d-5p, hsa-miR-30a-5p, hsa-miR-30b-3p, hsa-miR-30b-5p, hsa-miR-30c-1-3p, hsa-miR-30c-2-3p,
hsa-miR-30c-5p, hsa-miR-30d-5p, hsa-miR-30e-5p, hsa-miR-3122, hsa-miR-3133, hsa-miR-3136-3p, hsa-miR-3137, hsa-miR-3140-3p, hsa-miR-3145-3p, hsa-miR-3146, hsa-miR-3149, hsa-miR-3152-3p, hsa-miR-3153, hsa-miR-3173-5p, hsa-miR-3185, hsa-miR-3191-5p, hsa-miR-32-3p, hsa-miR-324-5p, hsa-miR-329-3p, hsa-miR-329-5p, hsa-miR-33a-3p, hsa-miR-340-3p, hsa-miR-345-3p, hsa-miR-3609, hsa-miR-362-3p,
hsa-miR-3646, hsa-miR-3660, hsa-miR-3662, hsa-miR-3664-3p, hsa-miR-3665, hsa-miR-3666, hsa-miR-367-5p, hsa-miR-3675-5p, hsa-miR-3678-3p, hsa-miR-3689a-3p, hsa-miR-3689b-3p, hsa-miR-3689c, hsa-miR-376a-2-5p, hsa-miR-378a-5p, hsa-miR-383-3p, hsa-miR-3913-5p, hsa-miR-3927-3p, hsa-miR-3929, hsa-miR-3941, hsa-miR-410-3p, hsa-miR-421, hsa-miR-425-5p, hsa-miR-4258, hsa-miR-4269, hsa-miR-4280,
hsa-miR-4283, hsa-miR-4284, hsa-miR-4295, hsa-miR-4305, hsa-miR-4319, hsa-miR-4327, hsa-miR-4458, hsa-miR-4465, hsa-miR-4469, hsa-miR-4478, hsa-miR-4489, hsa-miR-4496, hsa-miR-4500, hsa-miR-450a-1-3p, hsa-miR-450b-3p, hsa-miR-4517, hsa-miR-4518, hsa-miR-4526, hsa-miR-454-3p, hsa-miR-4645-3p, hsa-miR-4645-5p, hsa-miR-4649-3p, hsa-miR-4651, hsa-miR-4652-3p, hsa-miR-4654,
hsa-miR-4655-3p, hsa-miR-4656, hsa-miR-4659a-3p, hsa-miR-4659b-3p, hsa-miR-4660, hsa-miR-4663, hsa-miR-4668-3p, hsa-miR-4670-3p, hsa-miR-4672, hsa-miR-4673, hsa-miR-4678, hsa-miR-4679, hsa-miR-4694-3p, hsa-miR-4698, hsa-miR-4706, hsa-miR-4709-5p, hsa-miR-4713-3p, hsa-miR-4721, hsa-miR-4722-5p, hsa-miR-4726-3p, hsa-miR-4727-5p, hsa-miR-4728-5p, hsa-miR-4732-3p, hsa-miR-4736, hsa-miR-4743-3p,
hsa-miR-4749-5p, hsa-miR-4753-3p, hsa-miR-4755-3p, hsa-miR-4763-3p, hsa-miR-4766-3p, hsa-miR-4768-3p, hsa-miR-4769-3p, hsa-miR-4769-5p, hsa-miR-4776-3p, hsa-miR-4777-5p, hsa-miR-4786-3p, hsa-miR-4789-5p, hsa-miR-485-5p, hsa-miR-488-3p, hsa-miR-498-5p, hsa-miR-5002-5p, hsa-miR-5006-5p, hsa-miR-5008-5p, hsa-miR-5011-5p, hsa-miR-508-3p, hsa-miR-5088-5p, hsa-miR-510-3p, hsa-miR-512-3p, hsa-miR-513c-5p, hsa-miR-514b-5p,
hsa-miR-516a-3p, hsa-miR-516b-3p, hsa-miR-5186, hsa-miR-518a-5p, hsa-miR-518d-5p, hsa-miR-518e-5p, hsa-miR-518f-5p, hsa-miR-519a-3p, hsa-miR-519a-5p, hsa-miR-519b-3p, hsa-miR-519b-5p, hsa-miR-519c-3p, hsa-miR-519c-5p, hsa-miR-519d-3p, hsa-miR-520c-5p, hsa-miR-522-3p, hsa-miR-522-5p, hsa-miR-523-5p, hsa-miR-526a-5p, hsa-miR-526b-3p, hsa-miR-527, hsa-miR-541-3p, hsa-miR-542-3p, hsa-miR-545-3p, hsa-miR-548a-3p,
hsa-miR-548ah-5p, hsa-miR-548aj-5p, hsa-miR-548ar-3p, hsa-miR-548as-3p, hsa-miR-548av-3p, hsa-miR-548aw, hsa-miR-548az-3p, hsa-miR-548az-5p, hsa-miR-548b-3p, hsa-miR-548c-3p, hsa-miR-548e-3p, hsa-miR-548e-5p, hsa-miR-548f-3p, hsa-miR-548f-5p, hsa-miR-548g-3p, hsa-miR-548g-5p, hsa-miR-548n, hsa-miR-548t-5p, hsa-miR-548u, hsa-miR-548x-5p, hsa-miR-549a-3p, hsa-miR-550a-3-5p, hsa-miR-550a-5p, hsa-miR-553, hsa-miR-5580-5p,
hsa-miR-5582-3p, hsa-miR-5583-3p, hsa-miR-5584-5p, hsa-miR-5586-5p, hsa-miR-5690, hsa-miR-5699-5p, hsa-miR-570-3p, hsa-miR-582-5p, hsa-miR-584-5p, hsa-miR-590-3p, hsa-miR-593-5p, hsa-miR-597-3p, hsa-miR-603, hsa-miR-6074, hsa-miR-6075, hsa-miR-6079, hsa-miR-608, hsa-miR-615-3p, hsa-miR-619-5p, hsa-miR-621, hsa-miR-630, hsa-miR-638, hsa-miR-643, hsa-miR-646, hsa-miR-6506-5p,
hsa-miR-6512-3p, hsa-miR-6513-5p, hsa-miR-6514-3p, hsa-miR-652-5p, hsa-miR-654-5p, hsa-miR-659-3p, hsa-miR-664a-3p, hsa-miR-665, hsa-miR-670-5p, hsa-miR-671-5p, hsa-miR-6715b-5p, hsa-miR-6720-5p, hsa-miR-6732-3p, hsa-miR-6732-5p, hsa-miR-6733-5p, hsa-miR-6739-5p, hsa-miR-6746-5p, hsa-miR-675-3p, hsa-miR-6750-5p, hsa-miR-6752-5p, hsa-miR-6756-5p, hsa-miR-6757-3p, hsa-miR-6766-5p, hsa-miR-6768-5p, hsa-miR-6771-5p,
hsa-miR-6775-3p, hsa-miR-6779-5p, hsa-miR-6780a-5p, hsa-miR-6785-5p, hsa-miR-6788-5p, hsa-miR-6799-3p, hsa-miR-6799-5p, hsa-miR-6800-3p, hsa-miR-6803-3p, hsa-miR-6807-5p, hsa-miR-6808-5p, hsa-miR-6811-3p, hsa-miR-6814-5p, hsa-miR-6817-5p, hsa-miR-6821-3p, hsa-miR-6822-5p, hsa-miR-6828-5p, hsa-miR-6831-5p, hsa-miR-6842-5p, hsa-miR-6847-3p, hsa-miR-6849-3p, hsa-miR-6866-3p, hsa-miR-6869-5p, hsa-miR-6883-5p, hsa-miR-6884-5p,
hsa-miR-6893-5p, hsa-miR-7106-3p, hsa-miR-7106-5p, hsa-miR-7110-5p, hsa-miR-7150, hsa-miR-7155-3p, hsa-miR-7160-5p, hsa-miR-7161-5p, hsa-miR-7162-5p, hsa-miR-744-5p, hsa-miR-758-5p, hsa-miR-764, hsa-miR-769-3p, hsa-miR-769-5p, hsa-miR-7705, hsa-miR-7977, hsa-miR-802, hsa-miR-8066, hsa-miR-8077, hsa-miR-8081, hsa-miR-8087, hsa-miR-8485, hsa-miR-873-3p, hsa-miR-874-5p, hsa-miR-887-5p,
hsa-miR-889-3p, hsa-miR-92a-1-5p, hsa-miR-93-5p, hsa-miR-940, hsa-miR-942-5p, hsa-miR-944, hsa-miR-9500, hsa-miR-96-3p, hsa-miR-98-5p, hsa-miR-99b-3p

microRNA set: peptidyl-serine dephosphorylation (GO:0070262)
